Disease: Breast Carcinoma
Species: Homo sapiens
Database: DisGeNET, curated associations
UMLS: C0678222
Class: Neoplastic Process

Associated genes (538):
TP53, AKT1, BRCA1, BRCA2, CASP8, ESR1, KRAS, PIK3CA, PTEN, CHEK2, PALB2, BRIP1, NOTCH2, AKT2, CDKN1B, EP300, ERBB2, FGF3, FGF4, FGFR1, FOXA1, HRAS, MMP1, NOTCH1, RB1,
TBX3, BAP1, PDPK1, NCOR1, ZNF366, ATM, BARD1, CCND1, CDH1, CDKN2A, CTNNB1, ERBB4, FGFR2, KRT8, LSP1, MDM2, MDM4, MAP3K1, PHB1, RAD51, RAD51C, RAD51B, XRCC3, PPM1D, NCOA1,
ZNF365, PHGDH, TOX3, FTO, HMMR, RNF115, H19, PRC1, RB1CC1, LGR6, KCNH1, SLC67A1, NRIP1, FGF10, STXBP4, NQO2, EXO1, DAP3, RAD54L, ATG10, PTPRD, ZC3H11A, FLACC1, NAT2, ABL1,
ADAM10, PARP1, JAG1, AHR, APRT, AR, AREG, BAG1, BAX, BCL2, BMP2, BMP4, BRAF, CAT, CAV1, CCNE1, CHEK1, COMT, CLDN4, CSF1, CSF1R, CSF2, CSF3, CST6, CYP1A1,
CYP1B1, CYP2D6, CYP3A4, CYP17A1, CYP19A1, CYP24A1, NQO1, DNMT1, DNMT3A, DNMT3B, E2F1, EGF, EGFR, EPHB4, ERBB3, ESR2, ESRRA, ETS2, ETV4, EZH2, F3, FASN, FOXM1, FLT1, FN1,
FOS, MTOR, GATA3, GJA1, GPI, GPER1, GPX1, GRB7, GSTP1, H2AX, NRG1, HIC1, HIF1A, HMOX1, HRG, HSP90AA1, IFNG, IGF1, IGF1R, IGFBP5, IL1B, IL6, CXCL8, IL10, IDO1,
JUN, KDR, KIT, KRT5, KRT14, STMN1, LEP, LEPR, LOXL2, MKI67, MMP2, MMP3, MMP9, MMP14, ABCC1, MST1, MTHFR, MTR, NOS3, NOTCH3, NOTCH4, YBX1, ROR1, PAEP, PAK1,
PGR, ABCB1, SERPINB5, PIK3CB, PIN1, MAP2K7, KLK10, PTGS2, PTHLH, RAF1, RARA, RARB, RECQL, CXCL12, SFRP1, SLC2A1, SLC5A5, SNAI2, SNAI1, SNCG, SOD2, SPP1, SRC, STAT3, STAT5A,
AURKA, SULT1A1, ZEB1, TERT, TFAP2A, TFRC, TGM2, THBS1, TNF, TOP2A, TP53BP1, TP73, TXN, TYMS, VDR, VEGFC, VIM, WT1, XRCC2, CXCR4, NCOA3, ARID1A, BCAR3, TNFSF10, CLDN1,
ABCG2, APOBEC3B, ZEB2, NDRG1, YAP1, HOXB13, AGR2, HPSE, IL24, UBE2C, DKK1, SIRT1, SLC39A6, SETBP1, SETD2, FOXP3, WWOX, FBXW7, L3MBTL3, MTDH, MALAT1, BCAR4, MIR10B, MIR126, MIR141,
MIR145, MIR146A, MIR200B, MIR200C, MIR205, MIR206, MIR214, MIR221, MIR222, MIR29A, ALK, DHFR, EPOR, NOS2, SERPINB2, TUBB3, NISCH, PPARGC1B, HES1, IFNB1, IGFBP7, MIF, RELA, SLC2A5, INPP4B,
GPNMB, SLCO1B1, APOBEC3A, MIR152, MIR342, MIR429, BIRC5, CD74, CDH5, CPT1A, ENO1, FLNA, KRT18, MFGE8, SFRP2, PER3, SLC16A3, FST, LAMTOR5, CADM1, LEF1, EMSY, MIR127, CD40, DDIT3,
DPYD, HP, PIM1, PTGS1, RBM3, MAP2K4, ADAMTS1, NCOA2, DLL4, MIR132, MIR301A, MIR489, BCL2A1, C1QBP, CFL1, LPAR1, FHL2, GPX4, HOXB9, MME, PLA2G4A, RPS6KB2, CCL20, NR2F1, WNT10B,
DEK, STC2, JMJD6, MIR10A, OCLN, ACHE, ADAR, BCHE, ELK3, GPX2, GZMB, LDHB, CXCL9, MYH9, RPS6, SHMT1, TFPI2, KMT2D, ARTN, THEMIS2, H6PD, ANGPTL4, PBRM1, ARRDC3, FKBPL,
FOXQ1, NORAD, ACVR1, BIRC2, BMPR2, CDA, CENPF, CNR2, DSC3, EDNRB, EFNA1, FBL, MECOM, FABP7, HHEX, HSPA1B, MAL, NFKBIA, RRAD, SFRP5, SREBF2, ICAM5, TP53BP2, CUL5, TNIP1,
DLL1, MED28, ADAM33, LRRC3B, AFP, ARF1, ARHGDIA, BTK, CDH2, DES, EFEMP1, LLGL2, MEIS1, RGS2, RPS4X, SLC2A2, NSD2, EIF2S2, MAP3K13, AKAP12, TCL1B, MED12, APC2, EPB41L3, SYNE1,
LIMD2, CTU1, ZNF404, MIR101-2, MIR24-2, NUDT2, ATP7B, CASP7, CCNH, CRHR1, DIO3, NR2F6, GRIK2, CXCL3, HNRNPK, HNRNPL, IBSP, JAG2, NDUFS3, NMBR, NRCAM, PDGFA, PDZK1, RXRB, SIM1,
UMPS, H2BC4, SYNJ2, HERC2, SLC28A1, REPS2, STARD8, UBD, LBX1, DEPP1, BTN3A2, COTL1, HEY2, HEYL, PABPC1, MRPS23, RMND1, ELP3, TRERF1, GALNT16, SLC2A10, RSPO3, RCCD1, SPATA18, FGD5,
SLC10A6, MIR31HG, MNX1-AS1, ACTA2, ALDOA, ARAF, CLIC1, COL7A1, EEF1B2, EEF2, GDF10, GNAI2, CXCL2, GUCY1A2, H1-2, HADHB, HOXD11, IGBP1, EIF6, LLGL1, MAN2C1, MT3, PPP1R12B, PDE2A, NECTIN2,
RPL23A, RPL31, RPLP2, RPS7, RPS8, SMARCD1, TLE3, UPK1B, VEGFB, ELP1, ZNF432, MRPL19, LRRC37A, TANK, HNRNPR, B4GAT1, CCT5, KLHDC10, VPS39, HEY1, RIBC2, CLUL1, MRPS28, MRPL13, ITSN2,
MRPS7, EVL, PCDHGB6, CMC2, MRPS22, ARID1B, ZSWIM5, TRMT11, RIC8A, MRPL9, DYNC2H1, TMEM25, H2BC12, MACIR, ALKBH8, ATP6AP1L, LDHAL6B, KLHDC7A, METTL6, UBLCP1, CD109, RALYL, TAFA4, NOP9, DTX3,
NUDT17, NSUN6, RNF182, SNX32, ANKRD34A, CTU2, LINC00671, PLEKHD1, HAPLN4, MIR345, LRRC37A2, KANSL1-AS1, ZNF667-AS1
